protein-DNA complex disassembly (GO:0032986)
Saccharomyces cerevisiae, YeastEnrichr library GO Biological Process 2018

Set type: genes annotated to a Gene Ontology biological process

Genes (21):
ARP7, ARP9, ASF1, HTL1, LDB7, NAP1, NPL6, RSC1, RSC2, RSC3, RSC30, RSC4, RSC58, RSC6, RSC8, RSC9, RTT102, SFH1, SNF5, SRS2, STH1
